Organism: Caenorhabditis elegans
Source: TF2DNA, genes with a predicted binding site upstream (part 2 of 5)

Predicted targets, continued:
hmit-1.2, slc-36.5, zip-9, str-169, gip-2, T08G3.6, Y116A8A.7, phip-1, K10C8.4, irld-50, Y58A7A.4, bath-23, F27D4.4, srw-7, srw-83, eas-1, C45H4.18, R05G6.9, Y41E3.19, aly-1, Y17D7B.2, F52D1.2, Y79H2A.3, tag-243, clec-146,
C38C3.3, nbet-1, col-149, kca-1, abf-1, phg-1, ZK218.7, K02B9.3, idpp-16, M01F1.8, F25D1.8, ZK783.3, ZK1240.9, hil-8, C44H9.7, irld-64, npp-8, srj-24, immp-1, lgc-27, W05H5.1, oma-1, C07A9.10, Y116A8C.27, Y53C12B.1,
nssp-50, srb-5, E02H9.9, lin-29, psme-4, srh-244, ZC239.20, cpna-1, JC8.4, K02G10.5, ZC416.2, Y54G2A.45, lips-15, irx-1, T20D4.9, T05B9.2, lmtr-2, Y57A10A.13, T12A7.9, dph-6, F54D1.1, ceh-17, ZK512.11, C18G1.8, mcm-7,
fath-1, srr-3, acc-2, C44C1.6, C36B1.6, ergi-2, C30A5.16, F42A10.9, C36E8.4, fbxa-176, F10E9.12, abhd-3.1, ubh-3, T03F6.4, arrd-5, ZK177.11, rbc-2, nlp-36, F54C1.6, Y7A5A.9, ins-28, trhr-1, msrp-7, ugt-34, Y47H9B.2,
srsx-29, xpc-1, F58G6.3, npr-7, Y55F3BR.2, M110.9, C40C9.4, Y73B3A.4, acl-5, dhhc-2, F31C3.6, srw-22, irld-25, pqn-25, osg-1, fbxa-133, T06A10.2, F42C5.6, F01G10.5, ddl-3, aly-2, cut-1, K09E9.4, arx-1, K03A11.6,
C15H7.4, eif-3.J, T13C2.2, nhr-122, scl-15, str-262, dhhc-6, srh-73, W09C2.10, epic-2, F58A4.2, Y48G1A.2, srj-37, sre-39, F28B1.9, sru-17, cor-1, K04E7.1, BE10.4, mrps-9, F15A4.2, T26G10.1, suds-3, folt-3, ZK380.4,
tmem-218, gly-7, H10D18.6, imp-3, nuc-1, aak-2, srt-39, srh-59, lin-48, egl-47, T03E6.2, mcm-3AP, C49C3.11, pcmd-1, Y38C1BA.4, F22E5.9, top-1, Y51A2A.5, ferl-1, srh-299, fbxa-188, F55H12.2, nuaf-1, Y37E11AM.2, Y39B6A.27,
W06H8.2, F26C11.4, Y71H2AM.12, ghi-1, F12E12.2, ZC434.3, F11C3.1, H28G03.2, rme-6, teg-4, fbxb-10, F35E12.6, lin-12, bath-9, epg-5, sbt-1, decr-1.2, T24D5.3, gst-7, fipr-16, ptr-20, K10B4.1, prde-1, W06G6.2, Y44A6D.1,
rps-18, gtf-2H3, K08H2.7, rbm-7, F13H10.5, ZK994.1, sru-44, try-16, gfl-1, nhr-35, srw-140, T06F4.1, srbc-43, ugt-1, dyf-5, clec-153, ZK938.1, pho-6, T24C2.5, mnp-1, F07F6.2, T02G6.2, srlf-15, arp-11, C06C6.9,
ttn-1, C33H5.1, srz-4, bli-1, gly-12, jph-1, his-18, Y48G10A.2, F55B12.2, K12B6.6, T10B11.8, F32E10.8, vha-17, W03C9.1, try-10, spd-2, F41E7.2, str-208, tmem-131, mrps-18C, unc-52, C07D10.1, nhr-253, nssp-70, cyp-25A1,
W01C9.1, T25G12.3, Y43F8B.14, srsx-39, C10F3.7, Y65B4BL.1, T08H4.2, panl-3, T05B4.12, spe-58, F08C6.5, tsct-1, F46F5.12, mls-1, wdr-37, srh-252, nlp-29, nas-3, htp-3, Y67A10A.11, Y51H4A.25, srh-22, rnh-1.0, fbxa-6, sri-71,
akap-1, glb-18, puf-7, W04C9.4, csn-1, top-2, cyp-33E2, ugt-64, F26D11.12, nhr-115, srbc-20, elo-7, inx-18, gtnt-17, F59A7.12, C09D4.4, drd-10, ZK616.1, exc-13, F33H2.3, Y73B3A.13, srh-92, T24C12.4, twk-47, T02H6.9,
C47E8.3, cutl-25, ZK287.1, F09C6.14, T13C5.10, srt-19, cest-25, tns-1, let-391, gos-28, F08F8.7, nhr-231, F20D6.6, Y70C5A.2, T23E1.2, fbxa-178, F49F1.9, C30F8.3, npr-22, Y57A10A.3, nlp-41, Y67D8B.2, C43C3.4, ssu-1, chaf-2,
R04B5.5, R11G1.1, F41H10.5, tra-3, exc-1, clec-27, F19C6.5, bckd-1B, F31D4.5, rbm-42, Y50E8A.10, mdl-1, acaa-2, max-2, asic-1, T04G9.4, F28B1.3, clec-46, B0218.7, cct-3, K12B6.11, mig-23, osm-11, F55C9.14, C54F6.16,
wago-10, pgl-1, mes-3, R74.2, cpn-3, oac-36, eef-1A.1, coq-5, chc-1, Y41C4A.21, spat-1, gcy-28, exoc-7, clec-202, ergi-1, Y45G12C.11, cpg-4, ctr-9, C49G7.12, M01F1.9, str-45, T22B2.2, mca-3, R12C12.8, col-86,
Y51A2A.12, him-6, ceh-33, F36H5.9, C26C6.10, F09E10.1, F58F12.1, F07C6.2, srx-47, Y47D7A.15, Y45G5AM.5, Y73C8B.1, phyh-1, T06G6.3, vps-8, Y52B11A.3, srbc-62, K09H11.11, par-2, ife-1, F43G6.16, spe-9, wbp-4, skr-14, srh-178,
scl-6, phat-5, itsn-1, che-1, T19C9.10, F58D12.3, H08M01.1, ZC449.4, sra-7, Y41D4B.17, Y62F5A.12, pes-1, tre-4, ify-1, srh-45, unc-76, K07E3.9, idpc-4, K02B12.2, bath-10, srw-145, T22F7.1, srv-6, srh-266, jmjc-1,
Y49G5B.1, F14F7.5, tyr-2, klp-16, F49C12.7, Y53G8AR.5, F14H3.9, npr-3, mltn-7, ZK524.4, R07B7.10, srj-38, Y49E10.21, col-137, cox-6C, Y47D3A.31, unc-53, Y53H1B.4, oac-6, gtnt-12, Y71H2AM.14, C11E4.6, F10G8.9, K09C8.8, gcy-6,
F25H2.12, T24E12.3, K04F10.1, spgt-1, fbxb-74, F26F2.8, thum-1, lim-4, F08G12.11, srx-53, F54C8.6, nca-2, ttr-14, nssp-38, his-29, C35D10.6, clec-44, pfd-2, taf-9, egas-2, allo-1, Y37F4.6, ugt-65, dnj-17, jmjd-3.1,
W04E12.9, sri-53, H35N09.1, cyp-31A2, scrt-1, Y48G10A.1, srg-28, W04E12.3, slc-36.4, cdk-9, Y43C5A.3, T14F9.2, F46F5.14, plx-1, knl-3, srw-3, T28D9.12, str-144, srw-57, R102.3, paqr-1, srx-48, F49C5.7, clec-244, ppfr-4,
dpy-5, samt-1, fbxa-184, K03A11.1, ins-17, T13G4.4, T28A11.13, dpm-3, swd-2.1, bcmo-2, hsp-110, gtf-2F1, R13H4.2, Y37A1A.3, F47B8.4, prpf-4, M116.2, Y53F4B.27, K01B6.3, nhr-87, T20D4.3, uev-3, K10C3.4, exo-3, fbxb-75,
B0334.20, fbxa-36, nhr-83, F53A10.2, F46C5.6, trpp-4, srw-10, Y39F10C.3, unc-132, srx-54, sri-47, sbds-1, F17C11.6, nasp-2, fbxc-27, hda-11, max-1, C34C12.2, C49C3.20, F45E1.1, idpa-3, nep-25, asp-7, nhr-78, srx-118,
K07C11.8, dhhc-10, Y105C5B.1, capa-1, spin-2, fip-7, F22E5.1, srh-51, CC8.2, enu-3.6, arl-6, T05B4.4, pqn-11, ipgm-1, ZC239.21, snu-66, Y11D7A.10, pals-6, C18A3.3, abhd-12, R13H4.5, C34F11.5, hars-1, atp-1, F17A9.5,
aexr-3, col-8, msp-10, pqn-2, Y41C4A.18, hcp-2, C46C11.3, fmo-3, F10E7.11, T26C5.3, srt-3, col-153, F36A2.9, ZK593.3, Y76A2B.4, cnd-1, K10D11.2, zmp-2, cepr-104.1, aha-1, ZK84.5, dnj-15, sri-70, gtnt-5, vap-2,
R11F4.1, Y38F2AR.12, dpy-9, dot-1.1, ZK354.8, vwa-8, C18H7.1, dus-2, ifo-1, B0379.6, swsn-3, T20D4.13, F27D9.12, cyn-12, lido-18, Y87G2A.13, idpp-14, mig-10, ptr-2, nlp-101, T22E5.7, K08C9.5, fbxc-2, D2023.3, str-214,
T26C11.3, lin-35, T06D8.10, T22D1.5, gip-1, mnat-1, nhr-170, ddr-1, twk-6, C24H10.4, wht-6, F11A5.17, W05E10.2, F13B9.2, C45G9.9, mgl-2, Y38H6C.24, fbxb-28, daf-6, F35H12.7, ckb-2, C55A6.3, col-116, glb-13, ZK622.5,
ZK354.9, B0464.9, Y62H9A.3, C31G12.3, far-8, T22A3.6, tbc-13, dnj-22, ZK228.3, unc-62, fic-1, twk-46, F52A8.3, Y59E9AL.4, twk-9, F12E12.6, nhr-266, ugt-44, Y64H9A.2, hmit-1.3, T10D4.15, T02C5.1, dnc-2, C10C5.4, ins-19,
acs-19, irld-40, esyt-2, C46H11.3, C44C10.3, polq-1, ZK418.13, npr-13, B0457.2, kbrl-1, F55A11.6, srw-17, lact-6, ccdc-12, tos-1, gei-4, C16B8.4, K03B8.6, best-11, fer-1, F58G1.7, ZK1290.7, srj-20, F29C4.4, nssp-72,
tmem-208, M01E10.3, lurp-1, B0563.7, unc-68, T26E3.4, K08D9.4, Y39A3CL.3, mfsd-8.5, Y38H6C.25, sur-2, vps-32.1, Y57G7A.11, C37A5.6, Y105C5A.508, fbxa-171, ZK285.2, phf-30, ZK470.14, kin-29, fbxb-76, best-6, btb-19, nssp-51, C03B1.4,
lys-10, cutl-14, spe-44, ceh-84, vab-9, F55G11.6, Y43F4B.10, toca-1, gfi-3, srt-50, lst-2, amx-1, ima-2, str-244, Y71G12B.28, idpc-7, mrpl-21, srt-47, gldi-1, C01B10.7, clec-239, str-261, trap-2, T26C11.8, acr-9,
C33D3.4, srh-131, srh-296, tag-250, ZC477.10, rpa-3, F13A7.14, Y49A3A.3, T05G5.4, cyp-13A10, T13G4.5, M6.4, aph-2, tbp-1, F15B9.8, H04M03.3, hid-1, gfi-2, 2RSSE.2, srt-56, del-9, Y82E9BR.3, F52C6.4, Y46E12A.2, H20E11.2,
tag-290, nlp-57, Y82E9BR.10, col-125, Y81G3A.2, R05G9.5, F28H1.1, spp-6, Y105C5B.5, col-103, T08G3.11, metl-1, F41C6.3, gtnt-38, Y40B10A.5, msp-3, ZC250.4, ari-1.2, clec-79, ptr-3, F53B2.5, F07D3.3, nspb-9, crmb-1, prmt-5,
fkb-7, F13H10.9, pugs-7, gpdh-1, nlp-20, F27D9.7, madf-9, srt-30, Y54G9A.7, cht-6, C01H6.4, glt-3, egl-5, clec-203, C25G4.7, fis-2, B0280.2, Y54G9A.9, sqr-1, sod-2, rab-10, Y66D12A.19, Y43C5B.3, C32D5.4, C13A10.1,
snpc-4, nssp-80, B0564.2, col-20, C24A11.6, png-1, tmed-4, ztf-6, angl-1, rnp-7, T13H5.1, snt-2, nhr-30, Y43E12A.3, gab-1, K09C4.10, T10C6.16, nspe-4, myo-1, lgc-29, C05C9.2, C26B9.6, raga-1, R11H6.5, D1081.4,
swsn-7, gtnt-19, wnk-1, lagr-1, anmt-2, F32H2.6, Y57G11C.8, K02F6.1, C16A11.3, F41C3.2, B0379.1, F59F5.4, Y62F5A.10, nhr-176, mrpl-28, rpom-1, tcl-2, glb-16, cks-1, W01F3.2, ubc-6, fbxa-115, lsy-13, B0334.10, W03C9.6,
ttr-28, fbxl-5, C29F9.9, F59B1.8, paml-2, degl-1, nhr-92, cyn-9, F13A7.11, C25F9.15, Y71A12B.2, srd-59, ZK1307.1, let-653, K02B12.6, srsx-14, tth-1, mab-21, gtnt-6, unc-54, ule-2, Y43F8C.7, try-15, spn-4, his-61,
T12A2.5, T07G12.2, K07C11.10, F52C9.5, crn-2, Y47G6A.7, sre-21, F13E6.2, H06H21.11, C43E11.5, 21ur-15639, ssup-72, let-711, Y82E9BR.22, egl-9, ZC239.13, col-14, F36H5.10, F36A2.2, Y116F11A.6, spp-17, F53C3.6, srtx-1, pitr-1, sptl-3,
ZK6.6, F54D5.4, R08D7.5, clec-85, R07C12.2, T06D4.2, emc-5, F34H10.4, F16B12.1, pigg-1, aipl-1, F14D2.14, fbxb-33, Y37H2C.1, scrm-6, ceh-22, nhr-52, C01C4.3, nekl-3, C03C10.7, mob-1, K03B4.6, Y41C4A.11, mfsd-12, nep-21,
C34F6.7, zfyv-19, seb-3, K11H12.4, grd-10, wht-5, C05C8.5, msrp-6, C02F5.5, slcf-1, str-207, ehs-1, snpc-1.4, C40H5.7, M88.4, CC8.1, aap-1, F20A1.2, T02E1.7, C55A1.1, srx-85, fbxa-210, hpo-33, ZC53.1, far-6,
F46G10.1, hst-3.1, F13A2.6, Y48A6B.8, C39B5.14, ssq-2, pqn-62, pash-1, ufd-2, fbxb-100, nlp-14, F28B12.1, Y37A1B.7, lron-1, hot-9, usp28, gpa-10, F19G12.10, frm-1, ins-30, mrps-11, sri-16, Y41C4A.22, nhr-188, tebp-2,
Y69A2AR.23, mes-1, oac-20, sre-16, nspa-10, hrde-2, C26F1.3, gtnt-47, ugt-41, srx-111, Y73C8B.3, F28B3.1, sac-2, C16C10.1, M02B1.4, D1086.7, ddi-1, igdb-2, C48B6.4, C16C8.16, F35E2.8, math-4, C54G4.5, dao-4, F56D1.1,
tsp-17, F19B10.5, F48B9.1, gad-2, Y95B8A.6, B0025.4, T02G6.1, F21C10.3, srh-237, rps-5, C15B12.1, lpd-9, mdt-19, T08G11.3, W01C9.2, F49B2.6, Y39B6A.30, T28A11.3, T04B2.3, Y66D12A.16, pbs-1, xbp-1, Y43C5A.2, mog-7, fbxa-23,
nlp-19, coh-3, ttr-26, T24C12.3, gbb-1, F59A3.13, slfl-3, ZK1037.6, K08B12.1, parp-2, C02B8.12, Y51H4A.23, Y14H12B.1, lec-10, gpx-2, C32E8.4, Y95D11A.1, C26E6.1, W02F12.2, Y45G5AM.3, C14B9.3, F35C12.3, Y55F3BR.1, irld-35, clpr-2,
Y71H2AM.3, C05E11.2, gpa-12, C09F5.1, C06A12.3, axl-1, thoc-7, sucl-1, dex-1, str-108, spp-4, ppgn-1, msp-56, F52F12.9, lhfp-4, mlc-6, C35D10.5, hsp-1, F16C3.4, ben-1, F52B11.5, unc-43, Y19D10A.8, iscu-1, oops-1,
srlf-1, elf-1, R13D11.10, srbc-59, C54C6.11, fars-1, gldi-11, Y48A6C.8, glod-4, sups-1, Y57G11B.2, F55A12.5, C23H3.2, nhr-119, ife-4, nspe-6, F45D11.16, C06B3.7, cwp-2, K07A1.6, syx-6, F54F12.2, rig-5, T24E12.6, col-142,
Y41E3.8, gck-1, sphr-1, T28C6.11, sru-16, vab-10, anc-1, nlp-52, Y18D10A.22, C03E10.1, F59A6.3, mus-101, rpt-5, F53F4.11, sqv-5, haf-4, Y69A2AR.1, C05C8.7, C18A11.6, Y46G5A.29, W02H5.16, T22C1.8, cdh-10, K06B4.4, acr-20,
mec-7, F52H2.15, pos-1, glr-1, col-181, C52E2.4, sru-25, F21F3.7, F36F2.8, unc-25, D1022.3, molo-1, srbc-56, grl-22, ceh-20, srfb-1, D2062.4, T22B2.1, asna-1, B0563.1, F35C11.4, hlh-11, srv-12, T11F8.1, M199.2,
F07H5.13, gop-1, Y39A1A.22, C42C1.12, T22B7.8, B0511.12, srj-14, col-98, oac-25, ipp-5, pigk-1, acox-1.2, timp-1, dhp-1, F40F4.7, lgc-44, fbxa-181, vab-1, C05D12.5, F52C6.14, Y7A5A.3, pmp-3, dld-1, lact-7, col-89,
K10H10.7, Y48G1BM.7, Y10G11A.90, Y48A6B.3, srw-61, gem-4, Y41E3.461, C32E12.1, Y48C3A.20, lgc-41, Y75B8A.7, C06E1.7, M03F4.4, clec-216, Y105E8A.32, C17E4.19, srg-22, sinh-1, coa-5, del-5, M28.4, fbxb-60, usp-50, vab-3, cdc-50.B,
pnpt-1, col-107, srh-279, R166.3, smc-4, lat-1, mboa-5, C25G6.3, slc-17.8, cdc-25.4, Y39G10AL.1, ZK512.10, sosi-1, C06E1.1, lon-2, Y69E1A.3, Y61A9LA.7, srw-6, pid-4, F26G1.11, srj-9, C46F2.1, T14G12.6, cfim-1, cap-1,
C24D10.9, swt-3, clec-132, F22B5.4, str-205, F37H8.2, wac-1.1, clec-82, gpa-13, T04G9.6, F37B4.14, ZC455.1, npr-33, R02F11.1, W02B3.3, E03H4.2, Y51H7C.10, hex-5, T16G12.7, W04B5.3, col-88, srj-13, math-41, srm-5, mcm-5,
clec-247, Y48G10A.6, M05B5.3, F39E9.7, cyp-29A3, inx-12, gcy-29, H23L24.1, T02G5.3, C53H9.3, ttr-11, skr-9, glh-1, F32B4.5, vps-45, gst-9, Y82E9BL.2, C53C7.3, F38E9.1, Y47H10A.3, ucr-11, srlf-12, Y92H12BM.1, pde-6, nmrk-1,
C25H3.15, C07E3.4, H38K22.4, nol-14, Y73F8A.26, sod-3, srbc-76, C17B7.4, col-101, str-159, mrps-2, spg-7, B0336.13, fipr-1, B0285.6, srxa-1, gst-29, irld-22, srj-53, C27C12.4, rgs-8.2, clc-2, nduc-2, Y92H12BL.4, srw-138,
sid-5, chil-24, F56A8.9, Y82E9BR.9, pals-31, C35A5.11, gldi-9, W03G11.4, lipl-8, fbxc-45, ZK909.7, twk-40, cyp-35A2, T10H9.1, luc-7L3, Y37E11AL.12, his-54, msp-32, pcbd-1, atg-9, spe-17, nhr-146, T15D6.11, Y102E9.3, T07D3.5,
R12E2.15, F46F11.1, col-119, abf-5, dig-1, srp-2, H39E23.3, ndx-8, T15D6.9, F56D6.13, F47F6.4, clec-128, F55A11.7, ins-32, srw-86, btb-13, hmbx-1, sec-3, F58A6.5, F14D7.6, B0244.4, asns-1, C18H7.7, oac-24, T26G10.8,
C51E3.6, ceh-58, F13H8.8, Y57A10C.8, blos-7, sfxn-2, F10D7.4, pkc-3, T02C1.1, T08A9.13, F53C11.4, clc-10, nspb-4, C14C11.4, mrps-26, hpa-2, C04G6.6, C10G8.3, Y54E5A.8, C02E7.10, nhr-164, C08F11.10, col-146, rpl-38, R160.4,
ppt-1, fbxc-21, dyf-6, R02E12.5, eva-1, agl-1, nhr-230, C09F9.2, F36F2.1, B0205.4, Y73F8A.12, F56A4.3, srt-61, F54D5.7, T01D1.7, F11A10.6, gck-4, sru-1, nhr-285, Y71A12B.11, lgc-46, cut-4, R148.3, rap-1, F47B10.4,
cnc-3, Y94H6A.10, T10D4.14, 21ur-12508, srbc-54, snb-2, fbxb-62, ZK1098.12, R12C12.9, grl-10, D1086.19, git-1, F15E6.5, crp-1, D1054.1, ptr-12, ech-4, rps-3, agt-2, C13A2.11, rom-4, hsp-12.2, ccdc-149, slcf-2, DH11.5,
F39B2.5, cylc-1, F21D5.7, F28H1.4, osta-1, AH10.4, txdc-15, scrm-7, rpt-1, T03F6.10, ZC404.16, srsx-30, M163.5, ipla-4, zipt-7.2, gldc-1, H09G03.1, F47E1.17, nssp-87, EGAP5.1, col-43, nhr-32, Y40H7A.11, kola-4, hinf-1,
F13H8.3, F53B2.8, sdz-13, syx-5, F26G1.3, Y75D11A.1, F55D12.1, K09H11.15, clec-149, F56H11.6, F53A9.7, str-257, Y75B8A.37, Y47H9C.9, F21A3.11, mtg-1, his-11, spi-1, sre-26, K10C9.1, bgnt-1.3, Y61A9LA.1, cua-1, C26C6.4, Y82E9BR.20,
C07D10.5, ZK829.9, hpo-35, pcyt-1, F23D12.1, gnrr-5, C05E11.3, jmjd-4, Y67D8C.1, mdf-2, Y43F8C.15, F30A10.9, lonp-1, acs-23, pot-1, gtnt-24, pgp-8, F09G2.1, nlp-1, hot-2, frm-3, pag-3, gpn-1, efl-3, oxi-1,
grl-25, Y60A3A.8, F18E9.3, W01A8.8, kcnl-1, C08H9.15, C54G10.1, mog-3, bar-1, T19H12.6, K03H9.3, ent-5, epc-1, sru-15, nst-1, dmd-9, usp-48, pals-30, gst-44, ced-11, Y116A8C.3, K02F3.9, letm-1, F41G4.5, txt-17,
ZK632.4, Y62H9A.12, ceh-45, mrpl-13, F27B3.5, cgh-1, spp-22, Y50D4B.1, T25B9.1, str-5, mce-1, fdgt-1, tre-3, Y105E8A.24, unc-16, gst-3, dss-1, Y12A6A.1, R02D5.6, C27H5.2, T23G11.7, F28B4.4, rpap-2, twk-45, T09B9.4,
med-2, acs-17, pold-1, C35E7.9, Y73F8A.22, ZK1320.9, F54F7.9, C07A4.3, Y17G7B.21, lgc-5, clc-13, C15H11.10, clh-6, T26C11.2, F29D10.2, srg-7, mars-1, syp-1, T01C3.3, hlh-32, Y66D12A.7, Y64H9A.1, Y22D7AL.10, lfi-1, txt-5,
helq-1, srt-5, ZK669.3, his-2, C38C6.5, ntr-1, ekl-6, plk-2, nhr-10, apb-3, srx-78, fut-6, F10E9.3, asm-2, ZK154.5, fbxa-162, ugt-54, ugt-35, cah-1, swsn-6, lsm-1, B0252.1, Y43F8B.15, irld-3, F35D11.4,
srw-95, slc-9B.1, sma-9, glh-2, cyp-33C6, pmpl-1, Y55F3AM.9, Y46H3A.4, F41G4.8, C46F4.3, fpn-1.2, T26H5.9, Y10G11A.1, srz-14, B0507.5, F15A8.1, rpl-8, scl-12, tsp-19, C42C1.9, C03C10.5, ZK1320.13, T19C3.6, C49A9.4, tig-2,
lir-3, C55C3.4, T28A11.19, metl-18, T05F1.15, nhr-9, spv-1, T15B7.1, aagr-3, C04A2.15, C17C3.9, nhr-232, spr-5, rnt-1, rcd-1, R13H4.7, dhs-23, Y108G3AL.2, hpx-2, his-52, Y53C10A.10, M01E5.4, T28C6.3, ctg-1, mrps-30,
unc-85, Y108F1.5, Y49F6B.2, trpa-2, F26B1.5, cyp-33C5, F15D4.6, lars-2, nuo-2, B0495.5, nssp-62, bgnt-1.5, unc-41, mtig-1, srx-14, vsra-1, hpo-7, ugt-46, cyp-33E3, F43G9.21, glna-2, sygl-1, cut-2, cyp-29A2, W08E12.7,
acr-11, lgg-1, K09D9.12, F54F12.1, appg-2, Y32G9A.10, ivd-1, dac-1, spt-5, Y48G9A.6, dmd-10, mat-1, clec-260, M04C9.3, ule-5, F33D4.4, fbxa-215, his-70, gst-8, nfm-1, hch-1, F40B5.2, T09B9.3, nhr-270, Y105C5A.24,
mrpl-20, F40G12.10, D2024.4, gstk-1, stn-2, F31A3.3, srj-6, Y41G9A.10, fos-1, F35H10.5, C49C3.8, ced-13, szy-5, C30A5.4, nhr-4, daf-9, C08D8.1, F26A10.2, kap-1, C38C3.8, B0238.15, Y43F8C.23, tgn-38, lgc-50, Y76B12C.3,
T22C1.1, elo-2, F54D12.4, ptrn-1, srt-2, srsx-5, srap-1, pac-1, F45F2.10, Y69H2.7, W07G4.1, T22C8.1, Y45F10C.2, F52G3.4, C50E3.9, ZK669.2, F23F1.5, rig-1, K04C1.3, nhr-181, ari-2, srx-65, R04B3.3, ctg-2, W10G11.3,
H11E01.3, viln-1, wrn-1, Y4C6B.2, ZK637.4, nuaf-7, F41H10.9, scpr-1, hsp-75, F49F1.5, F49C12.12, eps-8, pes-10, grd-8, str-170, hmp-2, Y14H12A.1, dyf-7, sri-26, sec-24.1, nssp-21, dcar-1, fbxb-40, aco-1, W06F12.3,
nhr-73, K07F5.16, pigo-1, str-27, memi-1, cfi-1, prp-17, pals-11, herd-1, srxa-18, C45B11.2, K01G12.3, F48E8.8, nlp-71, rhi-1, tbce-1, lin-42, rskd-1, F59H6.2, oig-4, rml-1, his-59, F36H5.4, lsm-6, trpp-5,
gid-2, scl-18, mua-6, K11H12.3, Y73B6A.3, F47B8.5, gda-1, F49B2.3, str-163, F19C7.8, cutl-6, sdz-37, ZK1127.12, ddx-17, alh-3, F47B8.10, Y81B9A.4, tag-244, dmd-3, rps-27A, cyb-2.2, K05C4.9, dkc-1, dhs-26, F57C12.6,
M01G12.9, F13H8.12, K06H7.2, Y51H4A.936, elt-1, B0261.8, Y69A2AR.14, M02F4.3, C43H6.4, arrd-27, gmap-3, che-7, rnp-3, rpl-42, ZC449.1, oig-2, fbxa-145, chkr-2, dpy-19, glp-4, serp-1.2, scl-26, H12I19.116, ttr-53, acp-1,
cit-1.2, mpk-2, pes-9, K02D10.1, chat-1, W05H12.2, Y42H9AR.5, K05C4.10, klp-12, pqn-29, Y116A8C.29, Y113G7A.13, cpi-2, wht-3, T02B11.9, str-153, dlc-6, nhx-3, Y106G6G.2, orai-1, T21E8.6, B0250.8, Y71G10AR.4, otub-4, T06D4.6,
Y94H6A.5, eif-3.K, Y53C12B.7, ribo-1, C16A11.2, Y105C5A.26, har-1, B0302.5, rad-51, swt-1, pir-2, fshr-1, F28H7.3, F37A4.2, Y19D10A.10, nas-14, otpl-7, mtm-9, erm-1, clec-10, T28H10.1, hsd-1, act-4, Y9C9A.8, M05D6.5,
pqn-72, chil-10, crn-1, Y54G2A.26, F54B8.4, epg-7, C13F10.6, C02B4.3, bbs-5, clec-50, nhr-155, ndx-1, mms-19, pept-3, F53A9.1, atg-7, nhx-4, gld-3, C56A3.5, C02B8.3, R07B1.13, F25E5.8, hsp-4, F08G5.3, C50B6.7,
Y42G9A.3, D1046.4, ncx-9, C16A3.6, eral-1, csp-2, pwp-1, stg-1, pelo-1, F08A8.5, R07C12.1, utp-14, rskn-2, T18D3.9, C06E4.3, srt-27, C17C3.3, R07H5.11, W04G5.16, him-18, T04D3.5, cnnm-3, srv-29, gpi-1, smd-1,
nhr-107, vet-1, nfya-1, C54C8.12, kin-18, C08B6.6, C56E6.4, snt-4, endu-1, F46G10.2, T13C2.7, acs-10, M176.11, spp-13, R13D11.4, ska-3, C07E3.8, ZK1086.3, T07D1.5, frpr-13, F22B8.7, Y43F8A.2, dpf-2, T09E11.9, rpn-5,
gtl-1, pges-2, faxc-1, hach-1, abu-15, T05A12.6, sprr-1, B0496.1, fbxb-97, C07E3.10, rsr-2, B0563.8, K10D11.4, dct-11, eppl-1, C25F9.2, xnd-1, R10H1.1, F56A11.7, Y82E9BR.17, F55D10.4, F53B6.13, map-1, F49C12.4, rtkn-1,
H38K22.7, F12A10.8, W01B6.3, elt-3, W03D8.3, nhr-264, C35E7.6, srx-34, nol-16, ifb-1, dnc-1, selt-1.1, daf-25, F12E12.1, srh-79, C26B9.3, unc-84, ser-3, gadr-1, T23D5.8, btb-14, mon-2, pals-15, nas-15, E01B7.2,
Y51A2D.18, daf-22, asb-2, srg-13, Y23H5B.7, pigl-1, W04A8.9, denn-4, txbp-3, efsc-1, old-1, F07F6.1, egl-23, pas-2, prk-2, clec-63, mtch-1, eif-3.H, dgk-1, mbtr-1, rgs-7, vps-2, irld-5, ccep-97, srw-99,
mfsd-13.1, Y116A8C.38, ZK813.5, C47E12.13, srx-5, C14A11.2, K04A8.1, R09E10.13, W02D7.4, erfa-1, srx-114, W03F8.4, cogc-6, cand-1, F45H10.2, irld-31, srg-33, fbxb-102, cbs-1, nssp-56, srh-203, ZK546.7, K07D4.4, F29A7.4, B0495.7,
gex-4, T19C3.3, B0222.10, nck-1, mop-25.1, cbd-1, vha-1, glr-7, apx-1, ZK507.3, sri-48, Y116A8C.10, rig-4, strd-1, rgef-1, mspn-1, vpat-1, T14B4.5, srbc-75, nmad-1, scav-5, spin-3, K02D10.2, sdz-12, ZK402.5,
C28G1.10, dyn-1, col-179, sdc-3, msh-2, str-225, daao-1, ccep-290, pamn-1, F17E9.5, C27A2.7, C47F8.3, rnf-5, mcm-2, R11.4, Y53H1A.7, hil-3, hrpa-2, C02G6.3, sdz-1, srd-46, Y55D5A.4, Y71H2B.4, C41D11.3, srp-5,
C25E10.5, hrg-3, srj-29, sqv-2, figl-1, F11C1.9, mpst-3, rbf-1, F54B8.1, F46H6.5, ncx-1, F53H8.3, clec-231, F26F2.7, C16D2.1, cec-10, B0207.1, T22C8.4, lsy-22, F15G9.1, F33A8.7, perm-2, srh-289, fbxb-35, F32D1.11,
sqst-1, ncs-4, dsl-4, clec-164, cdh-9, mam-7, ceh-91, egl-38, B0403.5, npr-42, madd-3, Y106G6G.6, gst-10, gei-13, tppp-1, T05B11.7, C36C5.14, K08E4.3, chil-22, Y57G11C.23, F08F1.3, R08A2.2, fog-1, W10G6.6, K02E11.5,
fat-5, R07B1.7, F32A11.1, Y116A8C.1, asd-2, C05C8.1, scav-6, mrg-1, Y51A2B.16, kin-24, nlp-23, F35E12.2, F09A5.2, W02C12.2, moc-2, cank-26, mpst-7, C30F12.5, F13H10.8, Y43B11AL.1, C18A11.4, nhr-34, srh-209, C18E9.5, rilp-1,
grk-2, srh-275, tol-1, srb-2, F21D12.2, acr-6, cisd-3.2, spe-18, eif-1.A, ZK688.9, C33H5.13, ndub-3, oac-38, C01G10.15, cids-2, C15A11.7, T25D3.4, B0348.2, C26C6.9, tsg-101, mtl-1, let-504, W04C9.6, clec-106, T06C12.11,
Y50D7A.10, C09G1.2, C25A1.16, nspa-8, nssp-48, C15A11.2, C45B11.6, F46E10.3, E02A10.3, C25H3.8, col-182, isp-1, F31F7.2, Y39E4A.1, ent-6, srv-34, T16G1.6, cfap-36, C30G12.2, rnf-126, col-62, R07E5.11, F58D12.5, ces-1, Y43F8C.13,
fbxc-43, Y53C12A.8, zig-5, col-126, F53F4.2, lin-33, B0379.7, Y43D4A.4, cup-16, str-64, tiar-1, avr-15, K02F6.8, snr-3, nhr-235, F57F5.3, oac-58, C06E4.6, W06G6.15, T08G5.1, ttr-20, mrpl-36, C25G4.8, cyn-2, dct-17,
C01G10.14, nhr-82, F11A5.9, F58G11.4, Y71H2AM.1, srsx-33, gsnl-1, K08B4.7, str-267, rab-19, T21D12.12, F35D2.6, C34C6.9, inx-20, rpb-9, dct-10, clec-207, F59B1.4, slt-1, F52C6.13, fbxc-31, F55E10.1, ncs-6, C04B4.2, srh-137,
F44E5.5, Y71A12B.10, ctbp-1, ran-4, add-1, odr-7, gale-1, Y54F10AM.6, nhr-205, poml-2, bop-1, twk-24, ubc-9, clp-4, C52B9.4, vab-15, F32H2.7, lin-24, C47G2.8, ceh-88, Y105C5A.1268, F32D8.2, ptb-1, F25G6.8, H42K12.3,
rfc-3, acp-2, F08F1.9, act-1, M151.2, atf-8, bus-18, cyp-43A1, srz-70, daf-2, lgc-47, nspb-6, Y54G11A.7, C13A2.7, frpr-9, fbxc-1, cup-4, clec-119, col-132, str-148, T26E4.9, T16G12.8, ZK616.8, clec-208, abu-11,
K05F6.14, rpl-35, tut-1, lys-5, php-3, clec-104, gpx-3, rsd-3, W09C3.8, clec-227, col-113, C17H12.3, his-33, F42A8.1, T25D3.3, tsp-14, Y73F8A.14, duxl-1, F13D12.3, dhs-20, ZK1290.11, mboa-1, T01C3.2, F47C12.11, gst-39,
ceh-34, srt-1, thn-1, nhr-148, C05D10.4, C13G5.2, rexd-1, moc-6, nsun-1, clec-165, ugt-63, mrp-4, C03B8.3, glc-1, stc-1, C52E2.5, clec-172, F59E12.6, mrpl-51, oaz-1, oac-41, snx-14, srx-38, vrk-1, col-93,
K06A4.2, nhr-89, spp-2, cutl-10, his-60, F25E5.5, dpy-28, str-136, Y19D10A.4, bcs-1, aat-7, Y46E12A.3, col-53, C50F4.8, ttr-21, nhr-96, dohh-1, pst-1, Y102A11A.9, gtnt-28, itr-1, got-2.2, fbxa-1, rbc-1, ref-2,
gtf-2H2C, clec-41, unc-2, nhr-172, W04H10.6, lad-2, rbm-22, cest-2.2, lpl-1, clec-58, str-44, K01D12.7, nhr-226, Y48C3A.18, sel-10, math-25, T01D3.3, K10D6.4, cah-6, sdz-11, clec-140, ipla-3, F08F8.6, C34E10.10, pid-5,
T02E1.2, srw-11, Y20C6A.1, nssp-34, sre-53, ndk-1, srlf-37, T25G3.1, T22F3.2, T10H4.4, ogdh-2, ile-2, mfb-1, W10G11.19, K06G5.3, col-38, F21C10.13, ccch-2, ZK686.3, gldi-4, fbxa-75, srlf-19, lips-5, tag-138, T10C6.15,
flh-3, dhod-1, F13H10.1, dcp-66, msp-74, ZC581.3, cyp-13A1, twk-3, F07C3.3, ZK637.12, sumv-1, spp-29, Y50F7A.2, F21F3.4, abf-3, F26E4.2, tag-353, T24C4.3, srh-33, rpb-10, bcf-1, Y38A10A.7, rpap-3, cyp-34A5, K02E11.10,
R144.3, F56C4.1, gst-38, C10A4.6, srx-51, C49D10.7, apm-1, cyp-14A5, lips-17, eif-2alpha, ifas-2, pha-2, H05C05.2, sre-54, W06A11.4, F43C11.2, 21ur-15312, acr-2, F46E10.18, C02F12.5, fbxc-33, fkh-2, ipla-7, fbxa-154, T17H7.7,
pept-2, Y110A7A.21, sta-1, fbxa-66, K02E2.8, F32D8.3, Y18D10A.26, sid-3, ptp-8, sra-13, B0035.13, F58D5.6, bed-3, nhr-141, T03F7.7, C55A1.9, twk-1, C50B8.6, ephx-1, sdz-30, fbxb-43, F20B10.3, cca-1, klp-7, ssp-16,
F57H12.5, C18H7.10, srh-271, isw-1, R193.1, rha-2, far-4, magu-3, nssp-25, F42A6.6, ZC443.4, C10A4.13, zipt-2.1, W03F11.5, Y116A8A.4, rlbp-1, Y102A11A.1, fbxa-30, T14B4.3, fbxc-8, end-3, clec-71, clec-176, D1081.11, T23F4.2,
urm-1, C48E7.6, ser-4, unc-80, C03G6.6, srh-71, T25B9.5, math-14, mrpl-46, Y52D5A.1, T24B8.3, lin-56, Y54G2A.36, cle-1, EEED8.3, sel-7, nssp-84, ccm-2, F44E5.2, nhr-116, Y34D9A.7, Y27F2A.6, ZK666.14, C17B7.5, spd-3,
Y45F3A.5, F02E9.10, ubc-25, gpa-17, dlc-3, fbxa-107, stn-1, M03E7.2, E04F6.15, hum-6, lin-25, sra-36, F18G5.6, Y53C12A.7, E04F6.4, F28H6.4, W08A12.3, C49A9.3, ent-1, clec-265, D2030.11, slc-25A42, C05C10.3, inx-8, F22H10.5,
F41G3.19, blos-9, Y75B8A.19, melo-2, F10A3.4, Y51H4A.2, dpf-1, ZK131.11, tep-1, Y116F11A.3, him-14, gst-20, Y87G2A.18, ZC196.3, T14G8.3, cal-6, kel-3, F01D4.5, 21ur-12634, eme-1, Y39B6A.3, clec-143, K10D2.5, C33E10.6, amn-1,
abt-5, Y111B2A.9, F33C8.2, cyk-3, uncp-18, nuaf-6, fbxa-137, C02D5.4, F55H12.7, R06F6.12, K04B12.2, F26D11.2, fbxc-4, patr-1, skr-21, Y52B11A.10, mog-2, nos-2, ceh-44, Y32G9A.2, nas-9, set-1, F38H4.16, srh-274, Y42A5A.1,
K09F6.9, ttr-43, Y71F9AL.7, sra-9, H31G24.3, C54G6.2, C45G7.4, mcd-1, fbxa-167, ttr-7, Y51F10.7, C50H2.5, grsp-4, fkb-8, Y34F4.3, T15D6.1, apr-1, C35A11.3, Y64G10A.2, lact-4, arrd-12, T11B7.1, snap-1, ptr-21, orc-3,
Y53G8AM.2, clec-238, smg-7, nipi-3, C37E2.3, cel-1, rpl-14, cam-1, srh-48, tub-2, F13C5.5, ztf-26, C17G10.1, dapk-1, vha-12, F57B1.6, skr-3, gon-4, col-124, Y82E9BR.14, Y46E12BR.1, Y50D7A.11, F16B12.5, lido-6, C53D5.5,
clec-213, snpc-1.2, hpo-13, flp-34, srsx-38, T21B10.3, tent-5, srw-144, K02F3.2, F26F12.2, latd-1, spe-54, srx-16, dmsr-7, cnnm-1, smo-1, syx-17, prp-21, pbs-4, mrpl-58, epac-1, F58B4.7, Y47D9A.5, sld-5, cpg-24,
rgs-4, dpy-7, syx-7, srh-129, scpl-1, clec-162, D2045.9, T08B1.4, eak-7, srh-174, C04E7.3, msd-1, str-96, ddx-52, C08G5.7, hxk-3, coa-6, lec-11, W03G1.8, srp-6, C06C3.10, C26B2.2, T28F12.1, T16G1.2, srm-1,
F53H4.6, C02B10.6, C07A4.2, srh-132, srz-79, M70.2, T19D12.4, C33F10.1, F10D7.3, aqp-3, F59G1.4, stl-1, Y39A3A.2, vab-19, ttr-54, ugt-11, R10D12.15, rbm-3.1, mltn-9, fbxl-4, C08F1.10, gst-13, F49E12.12, C17H11.2, C53C11.2,
F10G2.4, col-176, lin-3, ZC168.2, stdh-1, C06B3.16, bug-1, nas-5, F35C11.5, nab-1, F35G12.7, add-2, C32D5.14, T28D6.4, srh-250, C24H10.2, B0228.8, ekl-7, tars-1, pugs-9, tpra-1, prmt-6, Y20F4.4, tbx-42, srx-7,
tfg-1, Y71H2B.8, cdkr-3, C16H3.3, C09E7.5, JC8.16, cacn-1, nhr-114, Y37E11AM.3, F21A3.2, comt-3, T12D8.9, D2030.2, srd-60, F35C5.4, T14G8.2, R01H10.4, F18C5.10, T20H9.6, Y37E11B.2, nhr-280, msd-2, spig-14, nhr-67, C24B9.3,
R02E12.4, dct-1, unc-105, arrd-22, moag-4, F13E9.16, C32A9.1, T05G5.5, sre-44, F13D12.8, srh-95, B0244.9, cul-1, dpf-4, W01G7.4, AC8.7, srw-89, C34F11.1, dep-1, C17A2.4, D1044.7, skpo-1, idpp-6, D1044.1, clp-1

Transcription factor: eor-1 (C2H2-type domain-containing protein;Zinc finger protein)
